GO term: mitochondrial pyruvate carrier complex
Species: Gallus gallus
Database: Gene Ontology annotations
Description: An inner mitochondrial protein carrier capable of transporting pyruvate into the mitochondrion.
Identifier: GO:7770001
Parent terms: is a inner mitochondrial membrane protein complex; is a transmembrane transporter complex
Aspect: cellular component
Evidence codes: IEA electronic annotation

Genes annotated directly (1):
- MPC2 (mitochondrial pyruvate carrier 2): part of, IEA
